Organism: Homo sapiens
Source: Enrichr library Rummagene transcription factors
Set type: gene sets mined from supplementary tables of open-access papers
Resource: https://rummagene.com/

Genes (24):
- FAM185A (family with sequence similarity 185 member A)
- PTAR1 (protein prenyltransferase alpha subunit repeat containing 1)
- KL (klotho)
- ZNF107 (zinc finger protein 107)
- ABTB3 (ankyrin repeat and BTB domain containing 3)
- KIF4B (kinesin family member 4B)
- ZNF670 (zinc finger protein 670)
- ZNF91 (zinc finger protein 91)
- GCLM (glutamate-cysteine ligase modifier subunit)
- KIF4A (kinesin family member 4A)
- EPHA7 (EPH receptor A7)
- GALNT7 (polypeptide N-acetylgalactosaminyltransferase 7)
- RTN4IP1 (reticulon 4 interacting protein 1)
- ZNF729 (zinc finger protein 729)
- ZNF208 (zinc finger protein 208)
- YIPF4 (Yip1 domain family member 4)
- AHCTF1 (AT-hook containing transcription factor 1)
- HSPA13 (heat shock protein family A (Hsp70) member 13)
- ORC2 (origin recognition complex subunit 2)
- ZNF99 (zinc finger protein 99)
- GRAMD1C (GRAM domain containing 1C)
- TRIM6 (tripartite motif containing 6)
- ZNF124 (zinc finger protein 124)
- ZNF136 (zinc finger protein 136)

Gene list: PMC10248509-Data Sheet 5.CSV--GSE58294 DE-genes AND GSE66724 DE-Genes NOT Autophagy NOT GSE41177 DE-Genes NR4A2
Study: PMC10248509, GSE58294, GSE66724, GSE41177
